# cleavage furrow

Organism: Schizosaccharomyces pombe
Source: Gene Ontology annotations
Aspect: cellular component
Evidence codes: EXP inferred from experiment; IDA direct assay; IEA electronic annotation

The cleavage furrow is a plasma membrane invagination at the cell division site. The cleavage furrow begins as a shallow groove and eventually deepens to divide the cytoplasm.

Genes annotated directly (9):
- pkd2 (plasma membrane TRP-like calcium ion channel Pkd2): is active in, IDA (existence overlaps mitotic telophase) PMID:31116668
- bgs4 (cell wall and secondary septum 1,6 branched 1,3-beta-glucan synthase catalytic subunit Bgs4): is active in, IDA PMID:25977474
- cdc42 (Rho family GTPase Cdc42): is active in, IDA PMID:26941334
- ync13 (Munc family exocytic/endocytic regulator Ync13): located in, IEA
- trs120 (TRAPP complex subunit Trs120): is active in, EXP PMID:27082518 | located in, IEA
- rng10 (protein Rng10): located in, IEA
- rga7 (Rho-type GTPase-activating protein Rga7): is active in, IDA PMID:25977474 | located in, IEA
- scd1 (RhoGEF Scd1): is active in, IDA PMID:26941334
- bgs1 (primary septum and spore wall linear 1,3-beta-glucan synthase catalytic subunit Bgs1): is active in, IDA (existence overlaps mitotic M phase) PMID:24790095

Further genes annotated to more specific terms (1):
ypt3

Identifier: GO:0032154
Parent terms: is a plasma membrane region; part of cell division site
Child terms with annotated genes: cleavage furrow leading edge (2)
